Organism: Rattus norvegicus
Source: Alliance of Genome Resources disease annotations
Evidence codes: IEA electronic annotation

Associated genes (3):
- Krt81 (keratin 81): implicated via orthology, IEA based on KRT81 (Hsa)
- Krt86 (keratin 86): implicated via orthology, IEA based on KRT81 (Hsa)
- Krt87 (keratin 87): implicated via orthology, IEA based on KRT81 (Hsa)

Disease: monilethrix 2
A hair disease that is characterized by a 'beaded' appearance of affected hairs on microscopy, caused by elliptical nodes of normal thickness alternating with narrow, dystrophic constrictions and that has material basis in heterozygous mutation in the KRT81 gene on chromosome 12q13.
Identifier: DOID:0061152
Synonyms: KRT81-related disorder; MNLIX2
Parent terms: is a monilethrix
